# polyol transmembrane transport

Organism: Canis lupus familiaris
Source: Gene Ontology annotations
Aspect: biological process
Evidence codes: IDA direct assay

The directed movement of polyols, any polyhydric alcohol, across a membrane.

Genes annotated directly (1):
- SLC5A3 (solute carrier family 5 member 3): involved in, IDA (has input scyllo-inositol) PMID:7537337

Further genes annotated to more specific terms (8):
- AQP1 (aquaporin 1)
- AQP10 (aquaporin 10)
- AQP11 (aquaporin 11)
- AQP2 (aquaporin 2)
- AQP3 (aquaporin 3)
- AQP7 (aquaporin 7)
- AQP9 (aquaporin 9)
- TMEM245 (transmembrane protein 245)

Identifier: GO:0015791
Parent terms: is a organic hydroxy compound transport; is a transmembrane transport
Child terms with annotated genes: glycerol transmembrane transport (7); autoinducer AI-2 transmembrane transport (1)
